microRNA set: sept2
Species: Mus musculus
Database: miEAA, NPInter mature

microRNAs (2):
- mmu-miR-139-5p
- mmu-miR-345-3p
